Organism: Sus scrofa
Source: Gene Ontology annotations
Aspect: biological process
Further genes annotated only to more specific terms: 510
Evidence codes: IBA biological aspect of ancestor; IEA electronic annotation; IMP mutant phenotype; ISS sequence or structural similarity

Genes annotated directly (10):
- BIRC2 (baculoviral IAP repeat containing 2): involved in, IBA; IEA
- GADD45A (growth arrest and DNA damage inducible alpha): involved in, IEA; IBA
- GPER1 (G protein-coupled estrogen receptor 1): involved in, IBA; IEA
- IRF1 (interferon regulatory factor 1): involved in, ISS; IEA
- LEP (leptin): involved in, ISS; IEA
- MASTL (microtubule associated serine/threonine kinase like): involved in, IMP (occurs in oocyte; happens during meiotic metaphase II) PMID:23843240; ISS; IEA
- MYOG (myogenin): involved in, IEA; ISS
- PTEN (phosphatase and tensin homolog): involved in, IBA; IEA
- RACK1 (receptor for activated C kinase 1): involved in, ISS; IEA
- STAT3 (signal transducer and activator of transcription 3): involved in, ISS

Genes annotated directly: involved in, IEA (120):
ABL1, ACRBP, ACTB, ACTL6A, ACTR5, ADARB1, ATM, BOP1, BRD8, CABLES1, CABLES2, CCNF, CCNK, CDK11, CDK12, CDK13, CDK14, CDK15, CDK16, CDK17, CDK18, CDK19, CDK20, CDK3, CDK4,
CDK8, CDK9, CDKL1, CDKL2, CDKL3, CDKL4, CDKL5, CDKN1A, CDKN1B, CDKN1C, CDKN2A, CDKN2C, DAB2IP, DMAP1, DOT1L, DR1, DTL, EP400, EPC2, FAP, FIGNL1, FOXE3, FZD9, GADD45B, GADD45G,
GAS1, GRK5, ING3, ING5, INHA, INO80, INO80B, INO80C, INO80D, INO80E, INSM1, JADE1, JADE3, KAT14, KAT2A, KAT2B, KAT5, LOC100513119, LOC110258060, MBIP, MBTD1, MDM2, MDM4, MEAF6, MOK,
MORF4L2, MRFAP1L2, MRGBP, MX2, NF2, NFRKB, NOP53, NUPR2, PCLAF, PES1, PGCKA1, PHACTR4, POU4F1, PPM1G, PRCC, PRR11, PTPRC, PUM1, RB1, RBL1, RBL2, RGCC, RNF112, SIRT2, SMIM22,
TADA2A, TADA3, TARDBP, TFDP1, TFDP2, TFPT, TRNP1, UCHL5, UHMK1, UHRF2, USP16, VPS72, VRK3, WDR12, YEATS2, YEATS4, ZBTB49, ZNF268, ZNF703, ZZZ3

Genes annotated directly: involved in, IBA (14):
BTRC, TSC1, JUNB, COPS5, LIN9, XIAP, TXLNG, JUN, CSNK2A1, TSC2, LOC110257894, LOC100622590, A0A287BH83, FYRD1

Complexes and other annotated entities (1):
- sRNA (ENSSSCG00070029736.1): involved in, IEA

GO term: regulation of cell cycle
Any process that modulates the rate or extent of progression through the cell cycle.
Identifier: GO:0051726
Synonyms: cell cycle modulation; cell cycle regulation; control of cell cycle progression; modulation of cell cycle progression; regulation of cell cycle progression; regulation of progression through cell cycle
Parent terms: is a regulation of cellular process
Regulates: regulates cell cycle
Child terms with annotated genes: regulation of mitotic cell cycle (284); regulation of cell cycle process (450); negative regulation of cell cycle (213); positive regulation of cell cycle (194); regulation of meiotic cell cycle (32)
